GO term: positive regulation of regulated secretory pathway
Species: Bos taurus
Database: Gene Ontology annotations
Description: Any process that activates or increases the frequency, rate or extent of regulated secretory pathway.
Identifier: GO:1903307
Synonyms: up regulation of regulated secretory pathway; up-regulation of regulated secretory pathway; upregulation of regulated secretory pathway
Parent terms: is a positive regulation of exocytosis; is a regulation of regulated secretory pathway
Regulates: positively regulates regulated exocytosis
Child terms with annotated genes: positive regulation of leukocyte degranulation (8); positive regulation of calcium ion-dependent exocytosis (7); positive regulation of synaptic vesicle exocytosis (1)
Aspect: biological process
Evidence codes: IEA electronic annotation

Genes annotated directly (2):
- A0AAA9SGM6: involved in, IEA
- UNC13D (unc-13 homolog D): involved in, IEA

Further genes annotated to more specific terms (15):
RPH3A F2RL1 HYAL3 LAMP1 CD177 AP1G1 RPH3AL SPHK2 PLA2G3 SYT1 VAMP8 ITGAM STX1A SCAMP5 ZP3
